Organism: Candida tropicalis MYA-3404
Source: Gene Ontology annotations
Aspect: biological process
Evidence codes: IEA electronic annotation

Genes annotated directly (1):
- MTO1: acts upstream of or within, IEA

Further genes annotated to more specific terms (1):
- NCS2 (Ncs2p)

GO term: tRNA wobble uridine modification
The process in which a uridine at position 34 of a tRNA is post-transcriptionally modified. The wobble nucleoside of the tRNA sequence  (position 34) corresponds to the first position of the anticodon.
Identifier: GO:0002098
Parent terms: is a tRNA wobble base modification
Child terms with annotated genes: tRNA wobble position uridine thiolation (1)
